Organism: Drosophila melanogaster
Source: Alliance of Genome Resources disease annotations
Evidence codes: IEA electronic annotation

Associated genes (1):
- sif (still life): implicated, CEC (sif<ES11>) PMID:35240055; CEC (Mi{Trojan-GAL4.2}sif<MI02376-TG4.2>) PMID:35240055; CEC (P{TRiP.HMJ23517}unspecified) PMID:35240055; 4 more | implicated via orthology, IEA based on TIAM1 (Hsa)

Disease: neurodevelopmental disorder with language delay and seizures
An autosomal recessive intellectual developmental disorder characterized by early-onset seizures and global developmental delay with intellectual disability and speech delay that has material basis in homozygous or compound heterozygous mutation in the TIAM1 gene on chromosome 21q22.
Identifier: DOID:0070444
Synonyms: NEDLDS; TIAM1-RELATED CONDITION
Parent terms: is a autosomal recessive intellectual developmental disorder; is a epilepsy; is a Language Development Disorders
